# U251

Organism: Homo sapiens
Source: Harmonizome dataset GDSC Cell Line Gene Expression Profiles
Set type: cell line
Association: gene-cell line associations by differential expression of gene across cell lines
Measurement: gene expression by microarray

Human glioma cell line. Morphology: glial; Species: human; Tumor: glioma. (BRENDA Tissue and Enzyme Source Ontology, BTO_0002035)

High expression (106):
SATL1, PIPOX, DENND2A, GFAP, POU3F4, PCDHGC3, HS3ST3A1, ZDHHC4, MARCHF1, WDR73, PDE1C, RCN2, SRR, ZNF12, PTPRB, ATRX, COL14A1, CCL2, ZRSR2, CCPG1, TRAPPC3, GPM6A, SUN1, DOCK1, EPHA3,
CXCL14, LMCD1, FABP7, LINC00312, LARP6, DNAJC24, RDH5, SMS, LHFPL6, CAVIN2, NR2E1, CREBL2, PLPPR4, CDO1, SPATA6, ADAM12, ATP13A2, SGCG, EHD4, LCMT2, SIK2, NT5DC3, ARID5B, SLC27A6, SH3BP4,
NUP88, AIMP2, SH3BGR, SDHB, SERPINA5, PTPRR, THAP10, SERINC5, PPP2R2D, EGR2, ATP6AP2, CHM, POMGNT1, BCAS2, GEMIN8, NGRN, TM2D3, DPYSL3, POSTN, GTF2F2, ZZZ3, LRIG1, CDH4, SCRG1, ZMAT4,
STK17A, MRM2, NEDD4, SAP30, SNAPC1, RPA3, DRC9, ADGRL3, EID1, BICD1, HKDC1, EXTL3, FKTN, CSRP2, MFAP1, GPC4, SLFN12, TNC, COLGALT2, DHX32, VLDLR, BMPR1B, UROS, NEDD9, AGGF1,
KBTBD4, EML1, HDAC3, DTWD1, SYNM, CRHBP

Low expression (240):
LDHA, MIF, H3C2, ENTPD5, FAF1, SH2D3A, TSC22D4, PCDHGB6, SLC38A4, SIPA1, FGL2, DHX35, SLCO4C1, ADAM7, XRCC3, BMX, CCR6, ADGRE2, CD80, MYL10, PTER, KCNK5, MYF5, BCO1, SLA,
ZNF702P, MGC40069, HSD17B6, CYP4B1, NPR3, CSF2RA, IL5RA, MAST1, H2BC15, GALR2, PLG, MC2R, KSR1, DDB1, GRTP1, ADAM28, APIP, DENND3, PIM2, SLC22A17, LAIR2, MAGEB2, CDKN2C, ZNF80, PLTP,
MRPL20, SCG3, SAMSN1, CMA1, CLPS, SCIN, GVINP1, SLC6A20, KYNU, MCF2L2, H2AC8, IL12RB2, KLK13, IGFALS, MYO1D, MAP3K8, TRMT9B, KCNK12, BMP7, TCL6, GK2, MYO7A, FKBP5, NPR1, RNF32,
EIF4ENIF1, NPTXR, PSORS1C2, CLEC7A, SLC7A8, SULT1B1, SMAD7, PECAM1, VASH2, LARP4B, CAMP, SIGIRR, RFPL1S, NXF2, GRM1, PAX7, IL25, CCR10, RNF125, RAB5B, VPS4B, TLL2, ARC, ATP2B3, INSRR,
PLEKHA5, TNFRSF8, ZNF711, SYN2, CHD5, CYP4F8, LRRC31, MYO3A, OXCT2, GCN1, CHAD, FOXL1, ZNF280A, WWP1, ZNF329, LY9, KCNJ16, H1-3, MNDA, CDK5R2, RANBP17, KCND3, TRPM2, KIR2DL5A, BLCAP,
SOX30, OR1A1, FKBP8, DPEP2, WNT8B, THBD, RNASE6, ATP2A2, GFRA2, EPS15P1, TRIM10, STAMBPL1, LOC650293, STYK1, MSTN, SH3TC1, DNAAF1, GABRA4, CST8, IFNA6, PTPRN, ZDHHC11, HSPB6, SAA1, IDI1,
PDZRN4, PARP11, SEMA6B, CEACAM8, HTATIP2, ERBB3, ADAM2, CHRNB4, ATP11A, POM121L9P, PRB4, AKR1C4, SLC1A2, TBC1D10B, ACHE, KL, GJB3, STAU1, IFNA2, VRK2, RIT2, CALCR, TUBAL3, COMP, CAMKV,
SLC9A5, EHF, SLC9A2, FGFR4, CACNA1E, BCL9, NOX3, ANKRD27, CGREF1, EIF4EBP2, NPPB, H1-5, CRYAA, ATAD3A, EDN3, MYH14, PPM1G, PAX3, PRSS2, RBP3, ATP8B4, PRL, PEX5, SERPING1, CS,
PLA2G7, RNASE2, ZNF257, SCNN1B, IL36G, PAX2, TRDN, MAGEC3, HOOK1, LPAR3, TRIM48, RASGRP2, HLA-DPA1, A4GNT, KIF1A, SECTM1, KRT85, LUZP2, PDE10A, TRPC7, SQLE, OLFM4, RBM19, INTS5, EHBP1L1,
ANGPTL3, OAZ3, HSD11B1, OR10H1, ST8SIA5, CNTN6, LPAL2, NEU3, MBP, MMP8, MMP26, PDXK, DCSTAMP, GNG13, CMTM8
